Organism: Xenopus laevis
Source: Gene Ontology annotations
Aspect: biological process
Evidence codes: IDA direct assay

Genes annotated directly (1):
- znf143.S (zinc finger protein 143 S homeolog): acts upstream of or within, IDA PMID:9009278; IDA PMID:9566884

GO term: positive regulation of transcription by RNA polymerase III
Any process that activates or increases the frequency, rate or extent of transcription mediated by RNA polymerase III.
Identifier: GO:0045945
Synonyms: positive regulation of transcription from Pol III promoter; positive regulation of transcription from RNA polymerase III promoter; up regulation of transcription from RNA polymerase III promoter; up-regulation of transcription from RNA polymerase III promoter; upregulation of transcription from RNA polymerase III promoter
Parent terms: is a regulation of transcription by RNA polymerase III; is a positive regulation of DNA-templated transcription
Regulates: positively regulates transcription by RNA polymerase III
